Gene set: HDAC6 (part 1 of 4)
Species: Homo sapiens
Database: Harmonizome dataset ENCODE Transcription Factor Targets
Description: histone deacetylase 6. Histones play a critical role in transcriptional regulation, cell cycle progression, and developmental events. Histone acetylation/deacetylation alters chromosome structure and affects transcription factor access to DNA. The protein encoded by this gene belongs to class II of the histone deacetylase/acuc/apha family. It contains an internal duplication of two catalytic domains which appear to function independently of each other. This protein possesses histone deacetylase activity and represses transcription. [provided by RefSeq, Jul 2008] (NCBI Entrez Gene Database, 10013)
Link: http://www.ncbi.nlm.nih.gov/gene/10013
Set type: transcription factor
Association: target gene-transcription factor associations by binding of transcription factor near transcription start site of gene
Measurement: transcription factor DNA-binding by ChIP-seq

Genes (10898):
A1BG-AS1, A2M, AAAS, AACS, AADACL3, AAGAB, AAMDC, AAMP, AANAT, AAR2, AARS1, AASDH, AASDHPPT, AASS, AATF, ABCA1, ABCA15P, ABCA17P, ABCA3, ABCA5, ABCA7, ABCB10, ABCB11, ABCB6, ABCB9,
ABCC10, ABCC11, ABCC13, ABCC4, ABCC5, ABCD3, ABCE1, ABCF3, ABCG2, ABCG5, ABCG8, ABHD1, ABHD10, ABHD11, ABHD12, ABHD14A, ABHD14A-ACY1, ABHD14B, ABHD15, ABHD16B, ABHD17B, ABHD17C, ABHD18, ABHD2, ABHD3,
ABHD4, ABHD5, ABHD6, ABHD8, ABI1, ABI2, ABI3, ABITRAM, ABL1, ABLIM3, ABO, ABRA, ABRACL, ABRAXAS1, ABT1, ABTB1, ABTB2, ABTB3, ACAA1, ACAA2, ACACA, ACAD10, ACAD11, ACAD8, ACAD9,
ACADL, ACADM, ACADSB, ACADVL, ACAP1, ACAP2, ACAT1, ACAT2, ACBD3, ACBD4, ACBD5, ACBD6, ACCS, ACCSL, ACD, ACE, ACER2, ACER3, ACIN1, ACKR3, ACKR5, ACLY, ACO1, ACO2, ACOT11,
ACOT13, ACOT2, ACOT8, ACOT9, ACOX1, ACOX3, ACP1, ACP2, ACP4, ACP5, ACRV1, ACSF2, ACSL1, ACSL3, ACSL4, ACSL6, ACSM1, ACSS2, ACTA1, ACTA2, ACTB, ACTC1, ACTL10, ACTL6A, ACTL9,
ACTMAP, ACTN1, ACTN3, ACTR10, ACTR1A, ACTR1B, ACTR2, ACTR3, ACTR3B, ACTR5, ACTR6, ACTR8, ACVR1, ACVR1C, ACVR2A, ACVR2B, ACVRL1, ACY3, ACYP1, ACYP2, ADA, ADA2, ADAM10, ADAM11, ADAM12,
ADAM17, ADAM19, ADAM1A, ADAM22, ADAM30, ADAM33, ADAM5, ADAM8, ADAM9, ADAMTS1, ADAMTS10, ADAMTS14, ADAMTS17, ADAMTS18, ADAMTS19, ADAMTS2, ADAMTS20, ADAMTS3, ADAMTS5, ADAMTS6, ADAMTS7, ADAMTS9, ADAMTS9-AS2, ADAMTSL3, ADAMTSL4,
ADAMTSL5, ADAP1, ADARB1, ADARB2, ADARB2-AS1, ADAT1, ADAT2, ADAT3, ADCK1, ADCK2, ADCK5, ADCY1, ADCY10, ADCY4, ADCY8, ADCY9, ADCYAP1, ADCYAP1R1, ADD2, ADGB, ADGRA2, ADGRA3, ADGRB2, ADGRB3, ADGRD1,
ADGRD2, ADGRE5, ADGRF2P, ADGRG5, ADGRG6, ADGRV1, ADH5, ADHFE1, ADI1, ADIPOR1, ADIRF, ADISSP, ADK, ADM, ADM2, ADM5, ADNP, ADNP2, ADO, ADORA2A, ADORA2A-AS1, ADORA2B, ADORA3, ADPGK, ADPRHL1,
ADPRM, ADPRS, ADRA1A, ADRA2A, ADRA2B, ADRB1, ADRB2, ADRB3, ADRM1, ADSL, ADSS1, AEBP2, AEN, AFAP1-AS1, AFDN, AFDN-DT, AFF1, AFF3, AFF4, AFG1L, AFG2A, AFG2B, AFG3L1P, AFG3L2, AFMID,
AFTPH, AGA, AGAP1, AGAP11, AGAP2, AGAP7P, AGBL2, AGBL3, AGBL5, AGFG2, AGGF1, AGK, AGL, AGO1, AGO2, AGO4, AGPAT2, AGPAT3, AGPAT4, AGPAT4-IT1, AGPAT5, AGRN, AGT, AGTPBP1, AGTRAP,
AGXT, AGXT2, AHCTF1, AHCY, AHCYL1, AHI1, AHI1-DT, AHNAK, AHNAK2, AHR, AHRR, AHSA1, AHSA2P, AHSG, AHSP, AIDA, AIFM1, AIFM2, AIG1, AIMP1, AIMP2, AIP, AJM1, AJUBA, AK1,
AK2, AK3, AK4, AK5, AK7, AK8, AK9, AKAIN1, AKAP1, AKAP10, AKAP11, AKAP12, AKAP17A, AKAP8, AKAP8L, AKAP9, AKIP1, AKIRIN1, AKIRIN2, AKNA, AKR1A1, AKR1B10, AKR1C4, AKR1D1, AKT1,
AKT1S1, AKT2, AKTIP, ALAD, ALDH16A1, ALDH1A1, ALDH1A2, ALDH1L2, ALDH2, ALDH3A1, ALDH3A2, ALDH3B1, ALDH4A1, ALDH5A1, ALDH6A1, ALDH7A1, ALDH9A1, ALDOA, ALDOC, ALG1, ALG10, ALG11, ALG13, ALG14, ALG2,
ALG5, ALG6, ALG8, ALG9, ALKAL1, ALKBH1, ALKBH2, ALKBH3, ALKBH4, ALKBH5, ALKBH6, ALKBH7, ALKBH8, ALLC, ALMS1, ALOX12, ALOXE3, ALPG, ALPK2, ALPP, ALS2, ALS2CL, ALX1, ALX3, ALX4,
ALYREF, AMACR, AMD1, AMDHD1, AMDHD2, AMER1, AMER2, AMFR, AMH, AMHR2, AMIGO2, AMIGO3, AMN, AMN1, AMOT, AMOTL1, AMOTL2, AMPD2, AMPH, AMZ2, AMZ2P1, ANAPC1, ANAPC10, ANAPC11, ANAPC13,
ANAPC16, ANAPC2, ANAPC4, ANAPC5, ANAPC7, ANG, ANGEL1, ANGEL2, ANGPT1, ANGPT2, ANGPT4, ANGPTL2, ANGPTL4, ANGPTL8, ANKAR, ANKDD1A, ANKH, ANKHD1, ANKHD1-EIF4EBP3, ANKIB1, ANKLE1, ANKMY2, ANKRA2, ANKRD10, ANKRD11,
ANKRD12, ANKRD13A, ANKRD13C, ANKRD13C-DT, ANKRD13D, ANKRD16, ANKRD17, ANKRD18A, ANKRD18B, ANKRD18DP, ANKRD2, ANKRD20A8P, ANKRD23, ANKRD24, ANKRD26, ANKRD27, ANKRD28, ANKRD29, ANKRD30BL, ANKRD33, ANKRD33B, ANKRD34A, ANKRD34B, ANKRD34C, ANKRD36,
ANKRD36B, ANKRD37, ANKRD39, ANKRD40, ANKRD40CL, ANKRD42, ANKRD45, ANKRD46, ANKRD49, ANKRD50, ANKRD52, ANKRD54, ANKRD55, ANKRD62P1-PARP4P3, ANKRD63, ANKRD7, ANKRD9, ANKS1A, ANKS1B, ANKS3, ANKS6, ANKZF1, ANLN, ANO1, ANO2,
ANO5, ANO6, ANO8, ANO9, ANP32A, ANP32B, ANP32D, ANP32E, ANPEP, ANTKMT, ANTXR1, ANTXR2, ANTXRL, ANXA11, ANXA2, ANXA2R, ANXA3, ANXA4, ANXA5, ANXA6, ANXA7, ANXA9, AOC2, AOC3, AOPEP,
AP1AR, AP1B1, AP1B1P1, AP1G1, AP1G2, AP1M1, AP1S2, AP1S3, AP2A1, AP2B1, AP2M1, AP2S1, AP3B1, AP3B2, AP3D1, AP3M1, AP3S1, AP3S2, AP4B1, AP4E1, AP4M1, AP4S1, AP5M1, AP5S1, AP5Z1,
APAF1, APBA1, APBA2, APBA3, APBB2, APBB3, APC, APC2, APCDD1L, APEX1, APH1A, APH1B, API5, APIP, APLF, APLNR, APLP1, APMAP, APOA1, APOA5, APOC1, APOC3, APOC4, APOC4-APOC2, APOE,
APOF, APOL1, APOL3, APOLD1, APOO, APP, APPBP2, APPL1, APPL2, APRG1, APRT, APTX, AQP1, AQP11, AQP2, AQP6, AQR, ARAF, ARAP1, ARAP2, ARCN1, AREL1, ARF1, ARF3, ARF4,
ARF6, ARFGAP1, ARFGAP3, ARFGEF1, ARFGEF2, ARFGEF3, ARFIP1, ARFIP2, ARGLU1, ARHGAP1, ARHGAP10, ARHGAP12, ARHGAP19, ARHGAP19-SLIT1, ARHGAP21, ARHGAP22, ARHGAP24, ARHGAP26, ARHGAP27, ARHGAP27P1, ARHGAP33, ARHGAP4, ARHGAP40, ARHGAP44, ARHGAP45,
ARHGAP5, ARHGAP5-AS1, ARHGAP6, ARHGDIA, ARHGEF1, ARHGEF12, ARHGEF16, ARHGEF18, ARHGEF19, ARHGEF2, ARHGEF28, ARHGEF3, ARHGEF39, ARHGEF40, ARHGEF6, ARHGEF7, ARID1A, ARID2, ARID3A, ARID3B, ARID3C, ARID4A, ARID4B, ARID5A, ARIH1,
ARIH2, ARIH2OS, ARK2C, ARK2N, ARL1, ARL14EP, ARL15, ARL2, ARL2-SNX15, ARL2BP, ARL4A, ARL4C, ARL5A, ARL5B, ARL6IP1, ARL6IP4, ARL6IP5, ARL6IP6, ARL8A, ARL9, ARMC1, ARMC10, ARMC2, ARMC5, ARMC6,
ARMC7, ARMC8, ARMCX2, ARMCX4, ARMCX5, ARMCX5-GPRASP2, ARMH1, ARMH4, ARMS2, ARNT, ARNT2, ARPC1A, ARPC1B, ARPC2, ARPC3, ARPC5, ARPC5L, ARPP19, ARR3, ARRB1, ARRB2, ARRDC1, ARRDC1-AS1, ARRDC2, ARRDC3,
ARRDC4, ARSA, ARSB, ARSD, ARSK, ART3, ARTN, ARV1, ASAH1, ASAH2B, ASAP2, ASAP3, ASB10, ASB12, ASB13, ASB16, ASB16-AS1, ASB3, ASB7, ASB8, ASB9P1, ASCC1, ASCC2, ASCC3, ASCL2,
ASCL4, ASF1A, ASF1B, ASGR2, ASH1L, ASH2L, ASIC1, ASIC4, ASIP, ASL, ASMTL-AS1, ASNS, ASNSD1, ASPDH, ASPG, ASPHD1, ASPHD2, ASPSCR1, ASRGL1, ASTN1, ASXL1, ASXL2, ASZ1, ATAD1, ATAD2,
ATAD2B, ATAD3A, ATAD3B, ATE1, ATF1, ATF2, ATF3, ATF4, ATF5, ATF6, ATF7, ATF7IP2, ATG10, ATG101, ATG12, ATG13, ATG16L1, ATG2B, ATG3, ATG4A, ATG4B, ATG4C, ATG4D, ATG5, ATG9A,
ATL1, ATL2, ATL3, ATM, ATMIN, ATN1, ATOH1, ATOH7, ATOH8, ATOSA, ATOSB, ATOX1, ATP10A, ATP10D, ATP11A, ATP11AUN, ATP12A, ATP13A1, ATP13A2, ATP1A1, ATP1A1-AS1, ATP1A3, ATP1B1, ATP1B3, ATP2A1,
ATP2A2, ATP2A3, ATP2B2, ATP2C1, ATP4A, ATP5F1B, ATP5F1C, ATP5F1E, ATP5F1EP2, ATP5IF1, ATP5MC1, ATP5MC2, ATP5MC3, ATP5ME, ATP5MF, ATP5MF-PTCD1, ATP5MG, ATP5MJ, ATP5PB, ATP5PD, ATP5PF, ATP5PO, ATP6AP1, ATP6AP1L, ATP6V0A1,
ATP6V0A2, ATP6V0A4, ATP6V0C, ATP6V0CP3, ATP6V0E1, ATP6V1A, ATP6V1B2, ATP6V1C1, ATP6V1C2, ATP6V1D, ATP6V1E1, ATP6V1G1, ATP6V1G2, ATP6V1H, ATP7B, ATP8A1, ATP8A2, ATP8B1, ATP8B2, ATP8B3, ATP8B4, ATP8B5P, ATP9B, ATPAF1, ATPAF2,
ATR, ATRAID, ATRIP, ATRN, ATRNL1, ATXN1, ATXN10, ATXN2, ATXN2L, ATXN3, ATXN3L, ATXN7L1, ATXN7L3B, ATXN8OS, AUH, AUNIP, AUP1, AURKA, AURKAIP1, AURKB, AURKC, AVEN, AVIL, AVL9, AVPI1,
AVPR1A, AVPR1B, AWAT1, AXDND1, AXIN1, AXL, AZGP1, AZI2, AZIN1, AZU1, B3GALNT1, B3GALNT2, B3GALT2, B3GALT4, B3GALT5, B3GALT5-AS1, B3GAT1, B3GAT1-DT, B3GAT2, B3GAT3, B3GLCT, B3GNT1, B3GNT2, B3GNT3, B3GNT4,
B3GNT5, B3GNT8, B3GNT9, B4GALNT2, B4GALNT3, B4GALT2, B4GALT3, B4GALT5, B4GALT6, B4GALT7, B9D2, BAALC-AS2, BABAM1, BABAM2, BACE1, BACE1-AS, BACH2, BAD, BAG2, BAG3, BAG4, BAG5, BAGE, BAGE2, BAGE3,
BAGE4, BAGE5, BAHCC1, BAHD1, BAIAP3, BAMBI, BANF1, BANP, BARX1, BASP1, BASP1-AS1, BATF, BATF2, BATF3, BAX, BAZ1A, BAZ1B, BAZ2A, BAZ2B, BBC3, BBIP1, BBLN, BBOF1, BBS1, BBS10,
BBS12, BBS2, BBS4, BBS5, BBS7, BBS9, BBX, BCAM, BCAN, BCAP29, BCAR1, BCAR3, BCAS1, BCAS2, BCAS3, BCAS4, BCAT1, BCAT2, BCCIP, BCDIN3D, BCKDK, BCL10, BCL11A, BCL11B, BCL2,
BCL2L1, BCL2L11, BCL2L12, BCL2L13, BCL2L2, BCL2L2-PABPN1, BCL3, BCL7A, BCL7B, BCL7C, BCLAF1, BCLAF3, BCORP1, BCR, BCS1L, BDKRB2, BDNF-AS, BDP1, BEAN1, BEND3, BEND6, BEND7, BEST1, BET1, BET1L,
BEX4, BFAR, BFSP2, BGLAP, BHLHA15, BHLHE23, BHLHE40, BHLHE41, BICC1, BICD1, BICD2, BICDL3P, BICRA, BICRAL, BID, BIK, BIN1, BIN3, BIRC2, BIRC3, BIRC6, BIRC7, BIVM, BKGD, BLCAP,
BLK, BLM, BLMH, BLOC1S2, BLOC1S4, BLOC1S5, BLOC1S5-TXNDC5, BLOC1S6, BLTP2, BLVRA, BLVRB, BLZF1, BMAL2, BMERB1, BMP2, BMP2K, BMP3, BMP6, BMP7, BMP8A, BMP8B, BMPR1A, BMS1, BNC1, BNIP1,
BNIP2, BNIP3L, BNIP5, BOD1, BOK, BOK-AS1, BOLA3, BOLA3-DT, BOP1, BORA, BORCS5, BORCS6, BORCS7, BORCS7-ASMT, BORCS8, BORCS8-MEF2B, BPESC1, BPGM, BPHL, BPI, BPIFA1, BPIFA3, BPIFB2, BPIFB3, BPNT1,
BPNT2, BPTF, BRAF, BRAP, BRAT1, BRCA1, BRCA2, BRCC3, BRD10, BRD3, BRD3OS, BRD4, BRD8, BRF1, BRI3, BRI3BP, BRICD5, BRINP1, BRINP2, BRINP3, BRK1, BRME1, BRMS1, BRMS1L, BROX,
BRPF1, BRPF3, BRS3, BRSK1, BRSK2, BRWD1, BRWD1-AS1, BSCL2, BSDC1, BSG, BSN, BSN-DT, BSND, BSPRY, BST2, BSX, BTAF1, BTBD1, BTBD10, BTBD17, BTBD7, BTBD8, BTBD9, BTD, BTF3,
BTF3L4, BTG1, BTG3, BTG4, BTK, BTN2A2, BTN3A1, BTNL9, BTRC, BUB1B, BUD13, BYSL, BZW1, BZW2, C10orf105, C10orf95, C11orf16, C11orf21, C11ORF48, C11orf58, C11orf65, C11orf68, C11orf71, C11orf86, C11orf87,
C11orf91, C11orf96, C12orf43, C12orf57, C12orf71, C12orf75, C12orf76, C14orf119, C14orf132, C14orf180, C14orf39, C14orf93, C15orf32, C15orf40, C15orf61, C16orf46, C16orf86, C16orf90, C16orf95, C16orf96, C17orf100, C17orf67, C17orf75, C18ORF21, C18orf32,
C18orf54, C19orf12, C19orf33, C19orf44, C19orf47, C19orf48P, C19orf53, C19orf73, C1D, C1GALT1, C1GALT1C1, C1orf115, C1orf122, C1orf198, C1orf21, C1orf220, C1orf226, C1orf50, C1orf52, C1orf53, C1orf56, C1orf74, C1QB, C1QC, C1QL1,
C1QL4, C1QTNF1, C1QTNF2, C1QTNF5, C1QTNF6, C1QTNF8, C1R, C1S, C20orf141, C20orf144, C20orf203, C20orf204, C21orf91, C22orf23, C22orf31, C22orf46P, C2CD2, C2CD2L, C2CD3, C2CD4D, C2CD5, C2orf15, C2orf42, C2orf68, C2orf69,
C2orf72, C2orf76, C3orf18, C3orf38, C3orf70, C3P1, C4orf33, C4orf36, C4orf46, C5, C5AR2, C5orf22, C5orf24, C5orf34, C6orf120, C6orf132, C6orf52, C6orf62, C7, C7orf25, C7orf33, C7orf57, C8G, C8orf33, C8orf44,
C8orf44-SGK3, C9, C9orf152, C9orf163, C9orf40, C9orf43, C9orf50, C9orf78, C9orf85, CA13, CA4, CA5B, CA5BP1, CA6, CA7, CA8, CA9, CAAP1, CAB39L, CABIN1, CABLES2, CABP1, CABP2, CABYR, CACFD1,
CACHD1, CACNA1B, CACNA1G, CACNA1H, CACNA1S, CACNA2D1, CACNA2D2, CACNA2D4, CACNB4, CACNG5, CACNG8, CACTIN, CACTIN-AS1, CACUL1, CACYBP, CADM2, CADM3, CADM4, CADPS2, CAGE1, CAHM, CALB1, CALCA, CALCB, CALCOCO1,
CALCOCO2, CALCR, CALHM2, CALHM4, CALHM6, CALM1, CALM2, CALM3, CALML5, CALR, CALR3, CALU, CALY, CAMK1D, CAMK1G, CAMK2A, CAMK2B, CAMK2G, CAMK2N1, CAMK4, CAMKK1, CAMKK2, CAMKMT, CAMLG, CAMSAP1,
CAMSAP2, CAMTA1, CAMTA2, CAND1, CANT1, CANX, CAP1, CAP2, CAPG, CAPN10, CAPN2, CAPN5, CAPN7, CAPN8, CAPN9, CAPNS1, CAPRIN1, CAPRIN2, CAPS2, CAPSL, CAPZA1, CAPZA2, CAPZB, CARD10, CARD14,
CARD18, CARD19, CARD8, CARD8-AS1, CARD9, CARF, CARHSP1, CARINH, CARM1, CARMIL1, CARMIL2, CARMN, CARNMT1, CARNS1, CARS1, CARS2, CASC3, CASD1, CASKIN1, CASKIN2, CASP2, CASP3, CASP6, CASP7, CASP8AP2,
CASP9, CASS4, CAST, CASTOR1, CASZ1, CAT, CATIP, CATSPER4, CATSPERD, CATSPERG, CATSPERZ, CAV1, CAVIN1, CAVIN2, CAVIN3, CBFA2T2, CBFB, CBLB, CBLIF, CBLL1, CBLN1, CBLN3, CBR1, CBR3, CBS,
CBX1, CBX3, CBX3P2, CBX5, CBX6, CBX8, CBY3, CC2D1A, CC2D2A, CC2D2B, CCAR1, CCAR2, CCDC102A, CCDC106, CCDC107, CCDC112, CCDC117, CCDC120, CCDC121, CCDC124, CCDC126, CCDC127, CCDC13, CCDC134, CCDC136,
CCDC137, CCDC138, CCDC140, CCDC142, CCDC146, CCDC148, CCDC149, CCDC150, CCDC152, CCDC154, CCDC157, CCDC159, CCDC162P, CCDC163, CCDC167, CCDC174, CCDC177, CCDC18, CCDC180, CCDC184, CCDC185, CCDC191, CCDC25, CCDC27, CCDC28A,
CCDC3, CCDC30, CCDC32, CCDC34, CCDC38, CCDC40, CCDC42, CCDC43, CCDC47, CCDC50, CCDC51, CCDC57, CCDC59, CCDC6, CCDC61, CCDC62, CCDC63, CCDC66, CCDC69, CCDC7, CCDC70, CCDC71, CCDC71L, CCDC73, CCDC77,
CCDC78, CCDC82, CCDC83, CCDC85A, CCDC85B, CCDC85C, CCDC87, CCDC88A, CCDC88C, CCDC90B, CCDC92, CCDC93, CCDC9B, CCIN, CCK, CCKAR, CCL18, CCL21, CCL22, CCL24, CCL25, CCL28, CCM2, CCN1, CCN2,
CCN3, CCNA1, CCNB1, CCNB1IP1, CCNB2, CCNC, CCND1, CCND2, CCND3, CCNDBP1, CCNE1, CCNF, CCNG1, CCNG2, CCNH, CCNI, CCNJ, CCNJL, CCNK, CCNL1, CCNL2, CCNO, CCNQ, CCNT1, CCNT2,
CCP110, CCPG1, CCR1, CCR10, CCR2, CCR4, CCR8, CCR9, CCRL2, CCS, CCSAP, CCSER2, CCT2, CCT3, CCT4, CCT6A, CCT6A2P, CCT6B, CCT7, CCT8, CCT8L2, CD109, CD14, CD160, CD164,
CD177, CD180, CD19, CD1D, CD209, CD24, CD244, CD274, CD276, CD2AP, CD2BP2, CD300A, CD300C, CD300LF, CD320, CD33, CD37, CD3D, CD3E, CD46, CD47, CD5, CD52, CD55, CD59,
CD6, CD63, CD68, CD7, CD72, CD74, CD79A, CD79B, CD82, CD83, CD99L2, CD99P1, CDA, CDADC1, CDAN1, CDC123, CDC14A, CDC14B, CDC20B, CDC25B, CDC25C, CDC26, CDC27, CDC34, CDC37,
CDC37L1, CDC40, CDC42, CDC42BPA, CDC42BPB, CDC42BPG, CDC42EP1, CDC42EP2, CDC42EP3, CDC42EP4, CDC42SE2, CDC45, CDC5L, CDC6, CDC7, CDCA2, CDCA3, CDCA4, CDCA5, CDCA7, CDCA7L, CDCP1, CDCP2, CDH1, CDH11,
CDH13, CDH16, CDH18, CDH22, CDH23, CDH24, CDH3, CDH4, CDH5, CDH6, CDH7, CDH8, CDHR1, CDHR2, CDHR3, CDHR5, CDIN1, CDIPT, CDK1, CDK10, CDK12, CDK13, CDK16, CDK17, CDK18,
CDK19, CDK2, CDK20, CDK2AP1, CDK2AP2, CDK3, CDK4, CDK5R1, CDK5RAP1, CDK5RAP2, CDK5RAP3, CDK6, CDK7, CDK8, CDK9, CDKAL1, CDKL1, CDKL2, CDKL3, CDKL5, CDKN1C, CDKN2A-AS1, CDKN2AIP, CDKN2C, CDKN2D,
CDKN3, CDNF, CDON, CDPF1, CDR2, CDR2L, CDS1, CDS2, CDX2, CDYL2, CEACAM5, CEACAM7, CEACAM8, CEBPA, CEBPB, CEBPD, CEBPG, CEBPZ, CECR3, CEL, CELF1, CELF3, CELF6, CELSR1, CELSR2,
CELSR3, CEMIP, CEMP1, CENATAC, CEND1, CENPB, CENPBD1P, CENPE, CENPF, CENPH, CENPI, CENPK, CENPL, CENPM, CENPN, CENPO, CENPP, CENPQ, CENPS, CENPS-CORT, CENPT, CENPU, CENPV, CENPW, CEP104,
CEP120, CEP135, CEP15, CEP152, CEP162, CEP164, CEP170, CEP170B, CEP19, CEP192, CEP20, CEP295, CEP43, CEP44, CEP57, CEP57L1, CEP63, CEP68, CEP70, CEP72, CEP76, CEP78, CEP83, CEP85, CEP85L,
CEP89, CEP95, CEP97, CEPT1, CERCAM, CERKL, CERS1, CERS2, CERS4, CERS5, CERS6, CERT1, CES2, CES4A, CETN1, CETN2, CETN3, CETN4P, CFAP100, CFAP144, CFAP157, CFAP184, CFAP20, CFAP206, CFAP210,
CFAP263, CFAP298, CFAP299, CFAP36, CFAP410, CFAP418, CFAP53, CFAP58, CFAP68, CFAP73, CFAP77, CFAP97, CFAP97D1, CFD, CFDP1, CFH, CFI, CFL1, CFL1P1, CFL2, CFLAR, CFLAR-AS1, CFP, CFTR, CGB7,
CGGBP1, CGNL1, CGRRF1, CH25H, CHAC1, CHAC2, CHAD, CHADL, CHAF1A, CHAF1B, CHAMP1, CHAT, CHCHD10, CHCHD2, CHCHD5, CHCHD7, CHD1, CHD1L, CHD2, CHD3, CHD6, CHD7, CHD8, CHD9, CHEK1,
CHEK2, CHEK2P2, CHERP, CHGA, CHGB, CHIA, CHIC2, CHID1, CHKA, CHL1, CHLSN, CHMP1A, CHMP1B, CHMP2A, CHMP4A, CHMP4B, CHMP4C, CHMP7, CHN1, CHN2, CHORDC1, CHP1, CHPF, CHPF2, CHPT1,
CHRDL1, CHRDL2, CHRM1, CHRNA1, CHRNA10, CHRNA5, CHRNB2, CHRNB4, CHRND, CHRNE, CHST1, CHST11, CHST12, CHST13, CHST15, CHST2, CHST3, CHST5, CHST8, CHSY1, CHSY3, CHTF18, CHTF8, CHTOP, CHUK,
CHURC1, CHURC1-FNTB, CIAO1, CIAO2A, CIAO2B, CIAO3, CIAPIN1, CIART, CIB2, CIBAR1, CIBAR1-DT, CIBAR2, CIC, CIDEA, CIDECP1, CIITA, CILK1, CILP, CILP2, CIMAP1A, CIMAP1C, CIMAP2, CIMAP3, CIMIP1, CIMIP6,
CINP, CIP2A, CIPC, CIRSR, CISD1, CISD2, CISD3, CIT, CITED2, CITED4, CIZ1, CKAP2, CKAP2L, CKAP5, CKB, CKLF, CKLF-CMTM1, CKMT2, CKS2, CLASP1, CLASP2, CLASRP, CLBA1, CLCC1, CLCF1,
CLCN3, CLCN5, CLCNKA, CLDN1, CLDN14, CLDN15, CLDN17, CLDN19, CLDN20, CLDN3, CLDN4, CLDN5, CLDN6, CLDN7, CLDN8, CLDND1, CLDND2, CLEC11A, CLEC14A, CLEC16A, CLEC4A, CLEC4D, CLEC4F, CLGN, CLHC1,
CLIC3, CLIC4, CLIC6, CLIP1, CLIP2, CLIP4, CLK1, CLK4, CLLU1, CLMB, CLN3, CLN5, CLN6, CLN8, CLNS1A, CLOCK, CLP1, CLPP, CLPTM1, CLPTM1L, CLPX, CLRN1-AS1, CLSPN, CLSTN1, CLSTN2,
CLTA, CLTB, CLTC, CLTCL1, CLUH, CLVS1, CLYBL, CMA1, CMBL, CMC1, CMC2, CMC4, CMPK1, CMPK2, CMSS1, CMTM3, CMTM4, CMTM6, CMTM7, CMTM8, CNBP, CNDP2, CNEP1R1, CNIH1, CNIH2,
CNIH4, CNKSR1, CNKSR3, CNMD, CNN1, CNN2, CNNM2, CNNM3, CNNM4, CNOT1, CNOT10, CNOT11, CNOT2, CNOT3, CNOT4, CNOT6, CNOT6L, CNOT7, CNOT8, CNOT9, CNP, CNPPD1, CNPY2, CNPY3, CNPY4,
CNR1, CNRIP1, CNST, CNTD1, CNTF, CNTFR, CNTNAP2, CNTROB, COA1, COA3, COA4, COA5, COA7, COA8, COBLL1, COCH, COG1, COG2, COG3, COG4, COG5, COG7, COG8, COIL, COL13A1,
COL14A1, COL15A1, COL16A1, COL17A1, COL18A1, COL18A1-AS1, COL19A1, COL20A1, COL23A1, COL24A1, COL25A1, COL26A1, COL27A1, COL2A1, COL4A1, COL4A2, COL5A1, COL6A1, COL6A4P1, COL6A5, COL7A1, COL8A1, COL9A1, COL9A3, COLCA1,
COLGALT1, COLGALT2, COMMD10, COMMD2, COMMD3, COMMD3-BMI1, COMMD4, COMMD5, COMMD7, COMMD8, COP1, COPA, COPB1, COPB2, COPE, COPG1, COPS2, COPS3, COPS4, COPS5, COPS6, COPS7A, COPS9, COQ10A, COQ10B,
COQ2, COQ3, COQ4, COQ5, COQ6, COQ7, COQ8A, COQ8B, COQ9, CORIN, CORO1A, CORO1B, CORO1C, CORO2A, CORO7, CORO7-PAM16, CORT, COTL1, COX10, COX11, COX14, COX15, COX16, COX17, COX18,
COX20, COX4I1, COX4I2, COX5A, COX5B, COX6A1, COX6B1, COX6B2, COX6C, COX7A2, COX7A2L, COX7B, COX7C, COX8A, COXFA4, CP, CPA4, CPAP, CPD, CPEB1, CPEB2, CPEB3, CPEB4, CPED1, CPLANE1,
CPLANE2, CPLX2, CPLX3, CPN2, CPNE1, CPNE2, CPNE3, CPNE5, CPO, CPPED1, CPQ, CPSF2, CPSF3, CPSF4, CPSF4L, CPSF6, CPSF7, CPT1A, CPT1B, CPT1C, CPT2, CPTP, CPVL, CPXM1, CR2,
CRABP1, CRACR2A, CRACR2B, CRADD, CRAMP1, CRAT, CRB2, CRB3, CRBN, CRCP, CREB1, CREB3L1, CREB3L2, CREB3L3, CREB3L4, CREBBP, CREBRF, CREBZF, CREG1, CREG2, CREM, CRH, CRIP1, CRIP2, CRIPT,
CRIPTO, CRISPLD1, CRK, CRKL, CRLF1, CRLF3, CRLS1, CRNDE, CROCC, CRPPA, CRTAP, CRTC2, CRTC3, CRX, CRY1, CRY2, CRYAA, CRYAB, CRYBA2, CRYBB1, CRYBB2P1, CRYBB3, CRYBG1, CRYBG2, CRYL1,
CRYM, CRYZ, CRYZL1, CS, CSAD, CSAG1, CSDE1, CSE1L, CSF1, CSF2RA, CSHL1, CSK, CSKMT, CSMD1, CSMD3, CSNK1A1, CSNK1D, CSNK1G1, CSNK1G2, CSNK1G2-AS1, CSNK1G3, CSNK2A1, CSNK2A2, CSPP1, CSRNP2,
CSRP1, CSRP2, CST3, CST6, CSTB, CSTF1, CSTF2T, CSTF3, CSTPP1, CT62, CTBP2, CTBS, CTC1, CTCF, CTCFL, CTDNEP1, CTDP1, CTDSP1, CTDSP2, CTDSPL, CTDSPL2, CTF1, CTH, CTHRC1, CTIF,
CTNNA1, CTNNAL1, CTNNB1, CTNNBIP1, CTNNBL1, CTNND2, CTNS, CTPS1, CTPS2, CTR9, CTRB1, CTRB2, CTRC, CTRL, CTSA, CTSB, CTSC, CTSE, CTSF, CTSH, CTSL, CTSS, CTSV, CTSW, CTTN,
CTTNBP2NL, CTU1, CTU2, CTXN1, CTXN2, CTXN3, CUBN, CUEDC2, CUL4A, CUL5, CUL7, CUL9, CUTA, CUTC, CUX1, CWC15, CWC25, CWC27, CX3CL1, CX3CR1, CXADR, CXCL1, CXCL10, CXCL11, CXCL12,
CXCL14, CXCL16, CXCL17, CXCL2, CXCL3, CXCL5, CXCR4, CXCR6, CXorf38, CXorf58, CXXC1, CXXC4, CYB561, CYB561A3, CYB561D1, CYB561D2, CYB5B, CYB5D1, CYB5D2, CYB5R1, CYB5R3, CYB5R4, CYBC1, CYBRD1, CYCS,
CYFIP1, CYLD, CYMP, CYP11B2, CYP19A1, CYP1A1, CYP1B1, CYP1B1-AS1, CYP20A1, CYP24A1, CYP26A1, CYP26B1, CYP27B1, CYP2R1, CYP2S1, CYP2U1, CYP39A1, CYP3A5, CYP3A7, CYP46A1, CYP4V2, CYP4X1, CYP4Z2P, CYP51A1, CYP8B1,
CYREN, CYRIA, CYRIB, CYSRT1, CYTH1, CYTH3, CYTIP, CZIB, D2HGDH, DAAM1, DAB2, DACH1, DACH2, DACT1, DACT2, DACT3, DAD1, DAG1, DAGLA, DALRD3, DANCR, DAP3, DAPK1, DAPK3, DARS1,
DARS2, DAZAP1, DAZAP2, DAZL, DBF4, DBF4B, DBH, DBI, DBN1, DBNDD1, DBNDD2, DBNL, DBP, DBR1, DBT, DBX2, DCAF10, DCAF11, DCAF12, DCAF12L2, DCAF15, DCAF16, DCAF17, DCAF4, DCAF5,
DCAF6, DCAF7, DCAF8, DCAKD, DCANP1, DCBLD1, DCBLD2, DCD, DCDC1, DCK, DCLK2, DCLRE1B, DCLRE1C, DCP1A, DCP1B, DCP2, DCPH1, DCPS, DCST1, DCST2, DCT, DCTD, DCTN3, DCTN4, DCTN5,
DCTN6, DCTPP1, DCUN1D1, DCUN1D2, DCUN1D3, DCUN1D4, DCUN1D5, DCXR, DDA1, DDAH1, DDAH2, DDB2, DDC, DDHD1, DDHD2, DDI2, DDIAS, DDIT3, DDIT4, DDIT4L, DDN, DDRGK1, DDX1, DDX10, DDX11,
DDX11L1, DDX11L2, DDX11L9, DDX17, DDX18, DDX19A, DDX19B, DDX20, DDX21, DDX23, DDX24, DDX25, DDX27, DDX28, DDX31, DDX39B, DDX3X, DDX41, DDX42, DDX46, DDX49, DDX5, DDX50, DDX51, DDX54,
DDX55, DDX56, DDX59, DDX6, DDX60L, DEAF1, DECR1, DECR2, DEDD, DEDD2, DEF6, DEFA4, DEFB1, DEFB115, DEFB118, DEFB119, DEFB121, DEFB123, DEFB124, DEFB135, DEGS1, DEK, DEMA1, DENND1A, DENND1B,
DENND1C, DENND2B, DENND4A, DENND5A, DENND5B, DENND6A, DENR, DEPDC1, DEPDC1B, DEPDC4, DEPDC5, DEPDC7, DEPP1, DEPTOR, DERL2, DERL3, DESI1, DESI2, DET1, DEXI, DFFA, DFFB, DGAT1, DGAT2, DGCR2,
DGKA, DGKD, DGKE, DGKH, DGKI, DGKK, DGKQ, DGKZ, DGLUCY, DGUOK, DHCR7, DHDDS, DHDH, DHH, DHPS, DHRS1, DHRS12, DHRS13, DHRS3, DHRS4, DHRS4-AS1, DHRS7B, DHRS7C, DHRSX, DHTKD1,
DHX15, DHX29, DHX30, DHX34, DHX35, DHX37, DHX38, DHX40, DHX57, DHX8, DHX9, DIABLO, DIAPH2, DIAPH3, DIDO1, DIMT1, DIO1, DIO3OS, DIP2A, DIP2B, DIPK1A, DIPK1B, DIPK2A, DIPK2B, DIRAS2,
DIRAS3, DIS3, DISC1, DISC2, DISP3, DIXDC1, DKC1, DKFZP434A062, DKFZP434J0226, DKK1, DKK2, DKKL1, DLAT, DLD, DLEC1, DLEU1, DLEU2, DLG1, DLG2, DLG4, DLG5, DLGAP1, DLGAP2, DLGAP5, DLK1,
DLK2, DLL3, DLL4, DLST, DLX1, DLX2, DLX3, DLX4, DLX5, DLX6, DMAC2L, DMAP1, DMC1, DMKN, DMPK, DMRT1, DMRTA1, DMRTB1, DMRTC2, DMTF1, DMTN, DMXL1, DMXL2, DNA2, DNAAF11,
DNAAF19, DNAAF2, DNAAF5, DNAAF6, DNAAF8, DNAAF9, DNAH14, DNAH3, DNAH7, DNAH8, DNAI1, DNAI2, DNAJA1, DNAJA2, DNAJA3, DNAJA4, DNAJB1, DNAJB11, DNAJB12, DNAJB13, DNAJB14, DNAJB4, DNAJB6, DNAJB8, DNAJB8-AS1,
DNAJB9, DNAJC1, DNAJC10, DNAJC11, DNAJC16, DNAJC17, DNAJC18, DNAJC19, DNAJC2, DNAJC21, DNAJC22, DNAJC24, DNAJC25, DNAJC25-GNG10, DNAJC27, DNAJC27-AS1, DNAJC28, DNAJC3, DNAJC30, DNAJC4, DNAJC5, DNAJC6, DNAJC7, DNAJC8, DNAJC9,
DNAJC9-AS1, DNAL1, DNASE1, DNASE1L2, DNASE1L3, DNASE2, DND1, DNER, DNHD1, DNLZ, DNM1, DNM1L, DNM1P35, DNM2, DNM3, DNMBP, DNMT1, DNMT3B, DNTTIP1, DNTTIP2, DOCK1, DOCK10, DOCK11, DOCK3, DOCK4,
DOCK5, DOCK6, DOCK7, DOCK8, DOCK8-AS1, DOCK9, DOHH, DOK3, DOK5, DOK7, DOLK, DOLPP1, DONSON, DOP1A, DOP1B, DORIP1, DOT1L, DPAGT1, DPEP2, DPEP3, DPF1, DPF2, DPF3, DPH2, DPH3,
DPH3P1, DPH5, DPH6, DPH7, DPM1, DPM2, DPM3, DPP3, DPP4, DPP7, DPP8, DPP9, DPY19L1, DPY19L2P3, DPY19L3, DPY19L4, DPY30, DPYSL2, DPYSL5, DQX1, DR1, DRAM1, DRAM2, DRAP1, DRAXIN,
DRC1, DRC10, DRC2, DRC3, DRC4, DRC5, DRC8, DRC9, DRD1, DRD2, DRD5, DRG1, DRG2, DROSHA, DSC2, DSCAM, DSCAM-AS1, DSCC1, DSCR10, DSCR4, DSCR8, DSCR9, DSE, DSG1, DSG2
